Organism: Homo sapiens
Source: Probes & Drugs

Targets (6):
- ALDH1A1 (aldehyde dehydrogenase 1 family member A1): biochemical pActivity 4.4
- ALOX15 (arachidonate 15-lipoxygenase): biochemical pActivity 4.4
- FFP: biochemical pActivity 6.0
- MAPK1 (mitogen-activated protein kinase 1): biochemical pActivity 6.0
- PTPN11 (protein tyrosine phosphatase non-receptor type 11): biochemical pActivity 5.35
- TSHR (thyroid stimulating hormone receptor): biochemical pActivity 4.5

Compound: PD232861
